Transcription factor: ZNF705D (zinc finger protein 705D)
Species: Homo sapiens
Database: ChEA3 tissue library, endocrine glands
Content: genes co-expressed with the factor in samples of this tissue

Co-expressed genes (300):
NAP1L4P2, COL6A6, AC112229.6, TTR, CTB-23I7.1, RP1-196A12.1, HMGN1P17, RP11-1223D19.6, RP1-19N1.1, LLPAC-136A2.1, NKX2-2, SLC31A2, PFN1P9, SOX14, OR7E99P, PTHLH, TNFAIP2, AC009892.9, RP11-419M24.4, BP-2171C21.4, MTND3P5, RP11-361F15.5, RP11-564P9.1, RP11-10I6.2, EMILIN2,
HNRNPA1P24, TMEM97P1, PAGE3, MAGEA7P, RP11-498D10.8, SLC28A3, RP11-216M21.8, HMGN2P21, RP11-563H6.1, RP11-747H12.3, P2RX2, KRTAP26-1, SDCBP2P1, TRBJ2-7, ZSWIM2, FRG2FP, RP11-408A13.2, RP11-1223D19.5, TRIM64, ITGB6, RP11-90P16.1, TCN1, AC006994.3, PGM1, LGI2,
ENTR1P1, AC092638.2, GAD1, RP11-123J14.1, KRT18P20, YAP1P1, RHOV, RP11-438E8.2, RP11-548B3.3, FOXI1, TRPV6, RFPL4AP6, CT476828.11, CT476828.22, EZR, CHIAP1, LAPTM4B, BEND3P2, SERPINB2, SIGLEC7, MTCO2P8, CTD-2140B24.4, AC079248.1, CLEC2L, CHGA,
LL0XNC01-105G4.3, RP11-326L9.2, IGLV11-55, RP11-183E24.1, CH17-140K24.5, CTD-3020H12.3, RP11-16O13.1, RP11-365P13.6, RP11-271K11.6, SPRR1A, PTTG1P1, PTGES, OR7E145P, RPL39P31, SPRR1B, AC013268.4, RP11-857B24.2, RPL35AP12, RP11-1042B17.2, RP11-479O9.3, RP11-215C7.3, RP1-313L4.4, RP11-958N24.2, FAHD2P1, CCK,
HSPB8, PDGFB, RP1-85D24.1, RP11-736N17.9, HMGXB3, ABCC4, FAM25C, CRIP1P3, GADD45A, RP11-83M16.4, PGLYRP3, NPY1R, SOCS2, NHLH2, PDE11A, PAX9, CRIPTOP7, GPRC5B, ALDH3B2, RAB6C, ENC1, CHRNA6, TCHHL1, HCG4P3, CD80,
HMX3, AC242988.1, RP5-1147A1.2, AC073135.3, VN1R87P, TRIM49B, RP11-146F11.4, PRSS29P, RP11-388G3.1, MCC, CTD-2033D24.2, PSG4, KLHDC7B, NDRG1, ROR1, KCND2, LMCD1, PTX4, KRTAP9-4, AC013268.3, OR5H3P, EPB41L3, PRKCG, CYP2A13, SERINC2,
RP11-340I6.5, MSX2, RP11-114M1.3, DSEL, DDX18P6, CIMIP1, BPIFB4, RPL32P26, PLAT, PRKAA2, CTC-559E9.9, ATP5MFP6, PRSS22, IL4R, MAFB, OTUD1, GALP, RP4-631H13.4, RPL34P22, DSCAM, DAXX, SV2A, CXCL10, RP11-554D14.2, BSPRY,
ANXA4, PHKG1P2, SLC9A2, MTND4P9, SESN2, RP11-953B20.2, KB-1589B1.4, SETP8, RP11-144M17.1, RPS15AP36, RPL23AP93, AC002542.2, TMSB4XP1, TEX14BP, FOXL2NB, PDZPH1P, CABP5, AP000322.53, CH507-396I9.3, GCM2, RP13-488H8.1, DIRAS1, CKS1BP6, PALM3, OR6Q1,
OR5H5P, SLC25A15P4, TEX29, RP11-93K22.1, CLIC6, UBE2D1, RP13-379L11.3, BATF, CXCL16, PAX1, CAPN8, SOWAHB, CTD-2014N11.2, HSD3BP3, PRLR, DNMBP, KIF13B, AC091180.1, KB-1269D1.8, TRIM48, DSG2, GFY, CEACAMP9, SOST, AC112229.1,
RP11-41L14.1, LYNX1, NRN1, APLP1, BNIP3P9, TNFRSF18, FILIP1L, SLC17A6, RALB, RP11-677O4.4, RPSAP73, CH17-140K24.8, OR4C5, RP4-663N10.2, WNT3, ZMYND15, ABCB10P3, CLRN2, CBLC, NPY5R, FOXL2, RP11-60E8.2, SYCP2L, DAP3P1, AL034550.1,
OR7E103P, MARK2P11, RP11-287F9.1, APBA1, PAPPA, ATP6V1G1P2, RP11-269G24.7, GAREM2, OR4F17, TSHB, EEF1B2P5, RP11-39H3.1, CISD1, DUX4L4, POPDC2, MAGEB17, PRAMEF10, AC023347.2, STBD1, OR2AP1, TPSP2, LRRC8A, OOSP1P2, SPSB1, OR10AC1,
NPPB, FGFR3P6, CCDC34P1, CENPUP1, RP5-874C20.6, OR8K3, AC027612.1, NHERF1, OR5AK3P, EEF1A2, TPRX2, TNFRSF12A, TSPY6P, RASAL1, OR8H2, OR4U1P, KCNK18, OR2T1, DAZ1, AC107083.1, RP11-568G20.2, TRIM47, OR5D17P, OR7A15P, EFNB3
